Hormone unspecific (HOM)
Therapeutic Target Database, clinical trial target



Drugs by highest clinical status
Phase 1: NV-04 (modulator)
Investigative: NV-07a (modulator)
